Organism: Homo sapiens
Source: Harmonizome dataset PFOCR Pathway Figure Associations 2023
Set type: pathway

Genes (37):
BTK, CD14, CD80, CHUK, ECSIT, FOS, IFNA1, IFNG, IKBKB, IL10, IL12A, IRAK1, IRAK2, IRAK4, IRF3, JUN, MAP2K3, MAP2K4, MAP2K7, MAP3K1, MAP3K7, MAP4K4, MYD88, NFKB1, NFKBIA,
RELA, RIPK2, SIGIRR, TAB1, TAB2, TBK1, TICAM1, TICAM2, TIRAP, TNF, TOLLIP, TRAF6

Gene set: PMC3208682__F1
Expression patterns of the TLR signaling pathway in CLL (Pathway Figure Optical Character Recognition, )
Study: PMC3208682
Link: https://pfocr.wikipathways.org/figures/PMC3208682__F1.html
